GO term: protein localization to chromosome, centromeric region
Species: Saccharomyces cerevisiae S288C
Database: Gene Ontology annotations
Description: Any process in which a protein is transported to, or maintained at, the centromeric region of a chromosome.
Identifier: GO:0071459
Synonyms: protein localisation to chromosome, centromeric region; protein localization to centromere; protein localization to chromosome, centric region
Parent terms: is a protein localization to chromosome
Child terms with annotated genes: protein localization to kinetochore (12); protein localization to CENP-A containing chromatin (1)
Aspect: biological process
Evidence codes: IDA direct assay; IGI genetic interaction; IMP mutant phenotype

Genes annotated directly (9):
- IML3 (Iml3p): involved in, IMP PMID:16357219; IMP (has input ZIP1) PMID:26653857
- CTF19 (Ctf19p): involved in, IMP (has input ZIP1) PMID:26653857
- SCM3 (Scm3p): involved in, IMP PMID:17548816; IMP PMID:17569568
- REC8 (Rec8p): involved in, IGI with SPO11 PMID:16357219
- CHL4 (Chl4p): involved in, IMP PMID:16357219; IMP (has input ZIP1) PMID:26653857
- DAM1 (Dam1p): involved in, IDA (part of centromere clustering; has input CSE4) PMID:30903360
- MCM21 (Mcm21p): involved in, IMP (has input ZIP1) PMID:26653857
- SPO13 (Spo13p): involved in, IMP PMID:16357219
- SLK19 (Slk19p): involved in, IDA (part of centromere clustering; has input DAM1) PMID:30903360

Further genes annotated to more specific terms (13):
SPC105, PLC1, BUB1, STU1, NUP53, GLC7, MTW1, FIN1, MPS1, AME1, CRM1, CSE4, NDC80
